Structure: DVF
Species: Caenorhabditis elegans
Database: WormBase anatomy annotations
Description: Neuron class of one male-specific neuron, cell body in dorsorectal ganglion.
Identifier: WBbt:0004819
Parent terms: is a interneuron; is a male-specific

Genes expressed here (2):
- seb-3 (G_PROTEIN_RECEP_F2_4 domain-containing protein): WBPaper00049735
- flp-21 (GLGPRPLRF-amide): uncertain, WBPaper00024197
